# PMC9538974-JCB 202111137 TableS3.xlsx-AD16 EX527 Down Genes GO BP-Unnamed 39

Organism: Homo sapiens
Source: Enrichr library Rummagene signatures
Set type: gene sets mined from supplementary tables of open-access papers
Resource: https://rummagene.com/

Labelled down (18):
ACADS ADAM12 ADCY5 ANXA2 ANXA2P2 CAV2 COL1A2 COL8A1 DPEP1 IDH1 ITGA6 ITGB2 PDCD4 RECK SCD SERPINE1 SULF2 TOB1

Study: PMC9538974
